Organism: Homo sapiens
Source: Human Reference Atlas ASCT+B tables
Organ: allen brain
References: Siletti, Kimberly et al. 2022. "Transcriptomic diversity of cell types across the adult human brain." bioRxiv. https://doi.org/10.1101/2022.10.12.511898; https://doi.org/10.1101/2022.10.12.511898

Gene markers (3):
CALCRL, GFRA1, TAC1

Cell type: EMSN_223, allen brain
Located in: gray matter of forebrain
